Organism: Homo sapiens
Source: miEAA, NPInter precursor

microRNAs (1):
- hsa-mir-24-1

microRNA set: CTD-2382E5.1
